TG(22:4(7Z,10Z,13Z,16Z)/20:2n6/18:4(6Z,9Z,12Z,15Z))
Homo sapiens, Harmonizome dataset HMDB Metabolites of Enzymes

Link: http://www.hmdb.ca/metabolites/HMDB54796
Set type: metabolite
Association: protein-metabolite associations by manual literature curation
Measurement: association by literature curation

Genes (34):
- APOA4 (apolipoprotein A4)
- PNPLA4 (patatin like domain 4, phospholipase and triacylglycerol lipase)
- CPT2 (carnitine palmitoyltransferase 2)
- CD36 (CD36 molecule (CD36 blood group))
- DGAT2 (diacylglycerol O-acyltransferase 2)
- MGLL (monoglyceride lipase)
- MOGAT3 (monoacylglycerol O-acyltransferase 3)
- CPT1A (carnitine palmitoyltransferase 1A)
- SLC27A1 (solute carrier family 27 member 1)
- MTTP (microsomal triglyceride transfer protein)
- LIPA (lipase A, lysosomal acid type)
- P4HB (prolyl 4-hydroxylase subunit beta)
- LIPF (lipase F, gastric type)
- PNLIP (pancreatic lipase)
- CEL (carboxyl ester lipase)
- APOC3 (apolipoprotein C3)
- APOB (apolipoprotein B)
- APOA5 (apolipoprotein A5)
- APOE (apolipoprotein E)
- LIPG (lipase G, endothelial type)
- MOGAT1 (monoacylglycerol O-acyltransferase 1)
- PNLIPRP2 (pancreatic lipase related protein 2 (gene/pseudogene))
- CETP (cholesteryl ester transfer protein)
- LPL (lipoprotein lipase)
- PNPLA3 (patatin like domain 3, 1-acylglycerol-3-phosphate O-acyltransferase)
- LIPC (lipase C, hepatic type)
- PNLIPRP1 (pancreatic lipase related protein 1)
- CES1 (carboxylesterase 1)
- CPT1B (carnitine palmitoyltransferase 1B)
- PLB1 (phospholipase B1)
- MOGAT2 (monoacylglycerol O-acyltransferase 2)
- APOA1 (apolipoprotein A1)
- LIPE (lipase E, hormone sensitive type)
- DGAT1 (diacylglycerol O-acyltransferase 1)
